# nuclear cyclin-dependent protein kinase holoenzyme complex

Organism: Homo sapiens
Source: Harmonizome dataset GO Cellular Component Annotations 2015
Set type: cellular component

Cyclin-dependent protein kinase (CDK) complex found in the nucleus. (Gene Ontology, GO_0019908)

Genes (9):
BCCIP, CCNH, CDK12, CDK13, ERCC2, HOXC10, HSPD1, KDM5A, PUF60

Link: http://amigo.geneontology.org/amigo/term/GO:0019908
